Organism: Saccharomyces cerevisiae S288C
Source: Saccharomyces Genome Database phenotype annotations

Genes whose perturbation gives this phenotype (3):
- COQ10 (ubiquinone-binding protein COQ10): null, classical genetics PMID:23270816
- COQ8 (protein kinase COQ8): null, classical genetics PMID:23270816
- COQ9 (ubiquinone biosynthesis protein COQ9): null, classical genetics PMID:23270816

Phenotype: resistance to chemicals: decreased (alpha-linolenic acid)
Parent terms: is a resistance to chemicals: decreased
